# positive regulation of cation transmembrane transport

Organism: Sus scrofa
Source: Gene Ontology annotations
Aspect: biological process
Evidence codes: IEA electronic annotation

Any process that activates or increases the frequency, rate or extent of cation transmembrane transport.

Genes annotated directly (2):
- AKAP6 (A-kinase anchoring protein 6): involved in, IEA
- AMIGO1 (adhesion molecule with Ig like domain 1): involved in, IEA

Further genes annotated to more specific terms (37):
A0A5G2QQF7, APLNR, ATP1B1, ATP1B2, CAPN3, CASQ1, CD19, CEMIP, CXCL11, DRD1, F2, F2R, F2RL3, FXYD1, FXYD3, GPER1, GRM6, KCNE1, KCNE5, KCNH2, KCNQ1, MS4A1, NPPA, NPSR1, P2RX4,
P2RX7, PLA2G1B, PLCG1, SNCA, SRI, TRPC1, TRPC3, TRPV4, WNK1, WNK2, WNK3, WNK4

Identifier: GO:1904064
Synonyms: up regulation of cation transmembrane transport; up-regulation of cation transmembrane transport; upregulation of cation transmembrane transport
Parent terms: is a positive regulation of monoatomic ion transmembrane transport; is a regulation of monoatomic cation transmembrane transport
Regulates: positively regulates monoatomic cation transmembrane transport
Child terms with annotated genes: positive regulation of potassium ion transmembrane transport (13); positive regulation of sodium ion transmembrane transport (6); positive regulation of calcium ion transmembrane transport (22)
